Organism: Homo sapiens
Source: Enrichr library Rummagene transcription factors
Set type: gene sets mined from supplementary tables of open-access papers
Resource: https://rummagene.com/

Genes (41):
- ABCC12 (ATP binding cassette subfamily C member 12)
- AHSP (alpha hemoglobin stabilizing protein)
- ARMC5 (armadillo repeat containing 5)
- BCKDK (branched chain keto acid dehydrogenase kinase)
- BCL7C (BAF chromatin remodeling complex subunit BCL7C)
- CFAP119 (cilia and flagella associated protein 119)
- COX6A2 (cytochrome c oxidase subunit 6A2)
- CTF1 (cardiotrophin 1)
- FUS (FUS DNA/RNA binding protein)
- GPT2 (glutamic--pyruvic transaminase 2)
- HSD3B7 (hydroxy-delta-5-steroid dehydrogenase, 3 beta- and steroid delta-isomerase 7)
- ITFG1 (integrin alpha FG-GAP repeat containing 1)
- ITGAD (integrin subunit alpha D)
- ITGAM (integrin subunit alpha M)
- ITGAX (integrin subunit alpha X)
- KAT8 (lysine acetyltransferase 8)
- KRABD5 (KRAB domain containing 5)
- LONP2 (lon peptidase 2, peroxisomal)
- MYLK3 (myosin light chain kinase 3)
- NETO2 (neuropilin and tolloid like 2)
- ORAI3 (ORAI calcium release-activated calcium modulator 3)
- PHKB (phosphorylase kinase regulatory subunit beta)
- PRSS36 (serine protease 36)
- PRSS53 (serine protease 53)
- PRSS8 (serine protease 8)
- PYCARD (PYD and CARD domain containing)
- RNF40 (ring finger protein 40)
- RUSF1 (RUS family member 1)
- SETD1A (SET domain containing 1A, histone lysine methyltransferase)
- SHCBP1 (SHC binding and spindle associated 1)
- SLC5A2 (solute carrier family 5 member 2)
- STX1B (syntaxin 1B)
- STX4 (syntaxin 4)
- TGFB1I1 (transforming growth factor beta 1 induced transcript 1)
- TMEM265 (transmembrane protein 265)
- VKORC1 (vitamin K epoxide reductase complex subunit 1)
- VPS35 (VPS35 retromer complex component)
- ZNF267 (zinc finger protein 267)
- ZNF629 (zinc finger protein 629)
- ZNF646 (zinc finger protein 646)
- ZNF668 (zinc finger protein 668)

Set: PMC7825356-8844261.f3.docx-199-SRCAP SRCAP
Study: PMC7825356
